# mRNA Capping

Organism: Homo sapiens
Source: Harmonizome dataset Reactome Pathways 2024
Set type: pathway
Association: protein-pathway associations from curated pathways
Measurement: association by literature curation

Genes (29):
CCNH CDK7 ERCC2 ERCC3 GTF2F1 GTF2F2 GTF2H1 GTF2H2 GTF2H3 GTF2H4 GTF2H5 MNAT1 NCBP1 NCBP2 POLR2A POLR2B POLR2C POLR2D POLR2E POLR2F POLR2G POLR2H POLR2I POLR2J POLR2K
POLR2L RNGTT RNMT SUPT5H

Link: https://reactome.org/PathwayBrowser/#/R-HSA-72086
